GOBP_NEGATIVE_REGULATION_OF_LEUKOCYTE_MEDIATED_CYTOTOXICITY
Homo sapiens, MSigDB 2026.2.Hs, GO biological process

negative regulation of leukocyte mediated cytotoxicity

Exact source: GO:0001911

Members (29):
ARRB2, CEACAM1, CLEC12B, CRK, CX3CR1, FCGR2B, GRB2, HAVCR2, HLA-A, HLA-B, HLA-E, HLA-F, HLA-G, INPP5D, KIR2DL4, KLRC1, KLRD1, LGALS9, LILRB1, MICA, NCKAP1L, NECTIN2, NECTIN4, PTPRC, PVR,
SERPINB4, SERPINB9, TGFB1, TIGIT
